Signature: Breast_Sorlie03_552genes_IntrinsicGeneList
Species: Homo sapiens
Database: GeneSigDB
Description: 552 Genes  consisting of those genes whose expression varied the least in successive samples from the same patient?s tumor but which showed the most variation among tumors of different patients
Tissue: Breast
Study organism: Human
Platform: Custom cDNA Array
Source paper: PMID 12829800, IntrinsicList1

Genes (472):
ABCD3, ABLIM1, AC023024.1, ACAD11, ACADSB, ACADVL, ACBD4, ACER3, ACOX2, ACSF2, ACSL1, ACSS2, ACTC1, ACTG2, ADAM9, ADRA2A, ADRM1, ADSL, AGTR1, AGXT, AKR1C1, AKR7A2, ALCAM, ALDH3A2, AMFR,
ANG, ANKRD27, ANP32E, ANXA7, ANXA8L1, ANXA9, AP2S1, APBB2, APH1B, APOD, APPL2, AQP3, ARFRP1, ARHGAP35, ARL2BP, ARPC5, AS3MT, ASAH1, ASF1A, ATOSA, ATOX1, ATP5IF1, ATP5MC1, ATP6V0B, ATP6V1B1,
ATP6V1G1, B3GNT5, BCAM, BEX2, BEX3, BLVRA, BMERB1, BMI1, BMP4, BST2, BTG3, BTN3A3, C11ORF48, C14orf132, C18ORF21, C19orf53, C1orf198, C4A, CA11, CA2, CACYBP, CALU, CAMK2N1, CANX, CAPN12,
CBR1, CCK, CCL18, CCND1, CCNE1, CD47, CD59, CDC123, CDC42BPA, CDC42EP4, CDH1, CDH3, CDK6, CDKN2D, CEACAM6, CENPN, CFAP69, CFB, CHGB, CHI3L2, CIB2, CISD1, CITED2, CKMT1A, CLIP4,
CLN5, CLP1, CNIH4, CNN3, CNTD1, COL6A3, COLEC12, COMMD4, COPA, COQ8A, COX6C, CP, CPA3, CRABP1, CRABP2, CRAT, CTPS1, CTSH, CUL1, CX3CL1, CXCL1, CYB5A, CYBRD1, CYFIP2, CYP2A6,
DDB1, DEGS1, DGUOK, DHRS7B, DIDO1, DIP2B, DNPH1, DSC2, DUSP16, DUSP4, DXO, EBNA1BP2, ECE1, ECHDC2, EFNB2, EIF4G3, ELF3, ENPP5, ENTPD6, EPB41, EPHX2, EPOR, ERBB2, ERI3, ESR1,
ETFA, EXT2, F11R, F2R, FABP7, FADD, FAM110A, FAM222B, FBP1, FECH, FGFR4, FJX1, FKBP11, FLNB, FLOT2, FLT1, FMO5, FMOD, FOXA1, FOXA3, FOXC1, FXYD3, FZD1, FZD6, FZD7,
FZD8, GABRP, GALNT10, GALNT3, GARS1, GASK1B, GATA3, GDPD3, GGH, GLDC, GLUD1, GNPNAT1, GNS, GPI, GRB7, GRIA1, GRIA2, GSE1, GSTA4, GSTM2, GSTM3, GSTM4, GSTP1, GSTT1, GTF2H2,
GYG1, H1-0, H1-2, H2BC21, HAPSTR1, HCFC1R1, HEXIM1, HMGCS2, HOXB5, HOXB6, HSD17B4, HSF2, HSPB8, HSPBP1, ID4, IFI6, IFRD1, IGBP1, IGFBP2, IGFBP5, IGLL1, INPP4B, IPPK, IRS1, ITGB1BP1,
ITM2C, ITPRID2, ITPRIPL2, JADE2, JMJD4, KAT6A, KCNK1, KCTD15, KDELR2, KDELR3, KDM4B, KDSR, KIT, KLHL42, KRT13, KRT17, KRT5, LAD1, LAMA5, LAPTM4B, LARP6, LGALS9, LIG3, LIPH, LMAN2L,
LMO7, LOX, LPCAT2, LPGAT1, LRBA, LRRFIP1, LTF, LXN, MAFG, MAP2K4, MAST4, MB, MBOAT2, MCCC2, MCM3, MEAF6, MED13L, MED24, MFGE8, MGRN1, MGST1, MGST2, MIIP, MKNK2, MLLT11,
MMP14, MMP15, MPHOSPH6, MPND, MRTFB, MST1, MSX2, MT1X, MTMR6, MTSS1, MTURN, MUC1, MX1, MYH9, MYO5B, MYOF, NAT1, NDP, NDUFAF8, NLRP2, NME4, NPNT, NPY1R, NQO1, NRBF2,
NRBP1, NRG1, NT5DC2, NUDT15, NUMA1, ODF2, OS9, PAM, PAPSS2, PBX1, PCSK1, PCSK7, PDCD4, PDGFRA, PDK3, PEBP1, PEMT, PIEZO1, PIK3R1, PIP5K1A, PIR, PITPNA, PLAAT3, PLAAT4, PLAT,
PLK2, PLOD1, PLOD2, PLSCR1, PLXNB1, PNKD, PNPLA4, POLR2C, POLR2F, POLR3E, POLR3H, PON3, POSTN, PPIF, PPM1H, PPP1R15A, PPP2CB, PPP6C, PRAME, PRDX4, PREP, PRKACB, PRSS23, PSMB10, PTK7,
PTMS, PTPRK, PTPRM, PTPRN2, QDPR, RAB11FIP5, RAB14, RAB31, RAB9A, RABEP1, RACK1, RALGPS1, RALGPS2, RANBP6, RAPGEF3, RB1CC1, REEP5, REPS2, RERG, RFC3, RGL2, RGS5, RPL10, RPL27A, RPS23,
RSF1, S100A1, S100A10, S100A11, S100P, SAT1, SCNN1A, SCRN1, SCUBE2, SDC2, SDHA, SEC16A, SELENBP1, SEMA3C, SENP3, SERINC1, SERPINH1, SGCE, SH3YL1, SHC2, SHROOM3, SIAH2, SIGMAR1, SLC11A2, SLC16A2,
SLC20A1, SLC39A6, SLC3A2, SLC40A1, SLC44A2, SLC49A3, SLC4A3, SLC5A6, SLC7A6OS, SLC9A7, SLPI, SMAD4, SMARCE1, SMDT1, SNED1, SNX13, SORBS2, SPG7, SQLE, ST3GAL4, STARD3, STAT6, STEAP2, STK24, STK38,
STOM, STT3A, STX5, STX7, SVEP1, TAP1, TBPL1, TCEA3, TCEAL1, TCF12, TCN1, TFAP2B, TFF3, TFPI2, TGFBR3, THAP11, TLE3, TM9SF2, TMEM268, TMEM65, TMSB10, TNC, TP53BP2, TRIM29, TRPS1,
TTYH3, TUSC3, TWF1, UBA1, UBE2QL1, UNG, USO1, UTP20, VAV3, VCL, VGLL1, WHAMM, WNT5A, XBP1, YBX3, YPEL3, ZFP36L2, ZFX, ZIM2, ZNF236, ZNF532, ZNF75D
